enzyme-substrate adaptor activity
Xenopus tropicalis, Gene Ontology annotations

An adaptor that brings together an enzyme and its substrate. Adaptors recruit the substrate to its enzyme, thus contributing to substrate selection and specificity.

Identifier: GO:0140767
Parent terms: is a protein-macromolecule adaptor activity
Child terms with annotated genes: ubiquitin-like ligase-substrate adaptor activity (65)
Aspect: molecular function
Evidence codes: IBA biological aspect of ancestor; IEA electronic annotation; ISS sequence or structural similarity

Genes annotated directly (4):
- mapkap1 (MAPK associated protein 1): enables, ISS
- qtrt2 (queuine tRNA-ribosyltransferase accessory subunit 2): enables, ISS
- skp2 (S-phase kinase-associated protein 2, E3 ubiquitin protein ligase): enables, IEA
- ppp2r2d (protein phosphatase 2 regulatory subunit B, delta): enables, ISS

Genes annotated directly: enables, IBA (4):
cdc27, cdc16, cdc23, anapc7

Further genes annotated to more specific terms (65):
ambra1, ankrd29, appbp2, arrdc1, arrdc4, asb1, btrc, cdk5rap3, dcaf12, dcaf13, det1, enc1, enc1.2, fbxl15, fbxl16, fbxl20, fbxo31, fbxo38, fbxo42, fbxo45, fem1b, fem1c, gan, ipp, kbtbd12,
kbtbd2, kbtbd3, kbtbd7, kbtbd8, keap1, klhl10, klhl11, klhl13, klhl15, klhl18, klhl2, klhl21, klhl23, klhl24, klhl25, klhl26, klhl28, klhl29, klhl30, klhl32, klhl35, klhl36, klhl38, klhl4, klhl40,
klhl41, klhl5, klhl6, klhl7, klhl8, LOC100489862, LOC100492437, LOC100496285, LOC100497319, loxl2, lrrc58, sh3bgrl, spsb1, spsb3, spsb4
